Organism: Mus musculus
Source: miEAA, miRTarBase mature

microRNAs (4):
mmu-miR-3073a-5p, mmu-miR-470-5p, mmu-miR-686, mmu-miR-712-5p

microRNA set: Amy2a4
